# PMC3708595-NIHMS474972-supplement-1.pdf-9-PIK3CA PIK3CA

Organism: Homo sapiens
Source: Enrichr library Rummagene kinases
Set type: gene sets mined from supplementary tables of open-access papers
Resource: https://rummagene.com/

Genes (74):
PLA2G6 RAB40AL RASL11A PTPRJ PRKCI SEMA5A PRDM16 SDSL RYR3 OBI1 SERTAD4 PKD2 PSMB9 SEMA4G RANBP17 PRKD1 RAB3GAP2 RSPH3 SCUBE3 PTPDC1 SELP POU2F3 RSBN1 PLA2G2C SEC24A
RP1L1 PLCZ1 PPM1A SCEL SEMA4D RB1 PLCL1 SBNO1 PRKD2 PLXNB1 ARHGEF28 PTPRG RIMBP2 RUNX1 PXK RNF111 RGSL1 RABGAP1 RIT1 PKHD1 REC8 RIPPLY2 PIK3CG PTPRK RALA
RLIM RLF RAP1B PKD1L1 RAP1BL POGK RAB40A RNF40 SAMHD1 RAB40B RIN2 PLCD1 PTPRH RORA RYR2 RNF32 POMGNT1 RNF148 RNPEP PXDN PTEN PRKG1 SEMA3G PRKDC

Study: PMC3708595
